Organism: Candida albicans SC5314
Source: Gene Ontology annotations
Aspect: molecular function
Evidence codes: IBA biological aspect of ancestor; IEA electronic annotation; IMP mutant phenotype

Genes annotated directly (1):
- RBK1: enables, IMP PMID:38982056; IEA; IBA

GO term: ribokinase activity
Catalysis of the reaction: ATP + D-ribose = ADP + D-ribose 5-phosphate.
Identifier: GO:0004747
Parent terms: is a phosphotransferase activity, alcohol group as acceptor; is a carbohydrate kinase activity
